# osteoclast development

Organism: Canis lupus familiaris
Source: Gene Ontology annotations
Aspect: biological process
Evidence codes: IEA electronic annotation

The process whose specific outcome is the progression of a osteoclast from its formation to the mature structure. Cell development does not include the steps involved in committing a cell to a specific fate. An osteoclast is a specialized phagocytic cell associated with the absorption and removal of the mineralized matrix of bone tissue.

Genes annotated directly (1):
- ATP6AP1 (ATPase H+ transporting accessory protein 1): involved in, IEA

Further genes annotated to more specific terms (1):
P2RX5

Identifier: GO:0036035
Synonyms: osteoclast cell development
Parent terms: is a myeloid cell development; is a bone cell development; part of osteoclast differentiation
Child terms with annotated genes: osteoclast maturation (1)
